Organism: Homo sapiens
Source: Enrichr library Rummagene signatures
Set type: gene sets mined from supplementary tables of open-access papers
Resource: https://rummagene.com/

Labelled down (1605):
CASC3, PHF20L1, FOSL1, CALD1, ARL15, MSANTD2, UBE3C, RERE, JADE2, PDGFB, SLC35E2A, CSPP1, DDB2, SSR4, DNM1, SLC9A5, DAP, PDLIM4, WSB1, ZC3H12A, IFT27, NDC80, PAFAH1B3, NFKBIE, SMIM8,
LHFPL2, CD7, FABP5P3, SLC35A1, YAF2, CDKN1A, TMEM14DP, CENPU, MEAF6, ABCF3, CORO1A, HDAC2, POLI, BMP7, YBX3, PSIP1, TFDP3, PACS2, QTMAN, GABARAPL2, APOBEC3G, NOTCH1, GABRD, CENPN, UBE2C,
TRAK2, CABYR, FILIP1L, ADAP1, TMEM127, CLK3, CYFIP1, KCND1, GSAP, SRSF3, GLRX3, NIPSNAP3A, TMEM123, RANBP9, RFXANK, PCBD1, BARD1, AMPD1, CRK, CKAP5, SPAG7, GNPDA1, SELPLG, RNASEL, H1-2,
PRKAA2, C2CD3, CCNB1, NOP56, ARMCX3, MOSPD2, COL4A4, ZNF219, LTBP1, ELP1, FBXL6, PBX1, DNM1L, TWSG1, PCGF3, ERBB2, NOSIP, PCNA, SIRT2, IL1R2, ERICH1, CNOT7, H2BC13, CENPO, UFM1,
DENND5A, TCF7L2, RLN1, DKC1, CARM1, IFRD2, DGCR2, HSD17B11, ACVRL1, BGN, MBNL1, TUBA1A, PLEKHM1, A2M, TP53BP2, MAPKAPK5, EFNB1, MCM3, CDC25C, CTIF, ETNK1, PINK1, SHB, SRP54, AFG3L2,
TTC17, SLC17A5, DENR, EXT1, SMC4, BCL3, TCEA2, HSD11B2, SIKE1, DTL, RANBP3, ANGPTL4, CACNA1C, MLH3, THBD, CD40, DCAF4L1, ZHX3, MLLT11, TRIM21, CACNG2, TRPM2, TUT4, ACTN3, SMARCD2,
JADE3, NCOR2, SDHB, SUZ12, HMGCS1, ITGA9, NVL, PRDX1, ZNF395, COTL1, DONSON, GLE1, B4GAT1, UGDH, FN1, NUP93, RPS6KA1, FTL, TFDP2, GOLGA3, INHBB, B4GALT6, KIF18B, ZBTB3, TPT1P8,
SLCO4A1, OSTM1, MTRF1, UBE2A, CRY2, ESPL1, TM9SF3, VAT1, VEGFA, FKBP4, SKIC8, HRC, CAT, TXNRD3, PPP1R12B, ATP11B, BNIP3, DNAJB6, OXLD1, TSPAN3, ABITRAM, ADGRE5, C1QBP, GRTP1, CYP51A1,
ARL4C, UBL4A, CDC20, HIGD2A, CHST2, EXOSC8, MPZL1, LYRM1, MTRR, MVD, NPEPL1, MFSD6, POLR2G, TWF2, TIPIN, SENP6, CACNB2, PPP1R3C, TTC1, CCT5, METTL22, PRR14, SLIRP, PXDC1, MAPK1IP1L,
PIN4, AP4E1, MAPK9, PNRC1, VAC14, TACC3, JADE1, DCTD, SYT13, PPP4R2, SLC35E2B, TNXA, DLGAP5, TRIB3, PARPBP, NGF, LOXL2, S100B, EIF4G2, MSMO1, MYL12B, EGLN3, ITGA3, SPG21, GGA1,
KCNH2, TSPAN4, ATF6B, CETN3, ZWINT, GPR87, CD151, CDKN2B, ILKAP, BET1, POU3F1, AGAP1, SRSF6, GPR162, CEP135, PBK, ORM1, PCDH7, GPI, NIPAL3, MRPS7, UBA3, KIF4A, KRT32, CDCP1,
GFRA2, EPB41L2, GALE, REC8, CDK1, PSMD2, CLEC1A, DHX29, MEST, PTPN1, RAB4A, UCK2, GFUS, SSRP1, SNX7, GCNT3, NOX4, CHPF2, SLC2A6, CHP2, PRKCI, SCN2B, COPS3, TRAP1, CHEK2,
PARP1, TMEM40, GABRG3, HSPD1, EZH1, TGS1, TENT5A, MRPS31, MAK16, SYPL1, ECE1, ATP2A3, RAN, APOM, KIF5A, SLC27A6, SPTB, HSPA9, CARD10, RB1, HMGCR, KRT10, SLCO3A1, ING1, BAIAP3,
SCAMP2, EXOC2, HOXD10, PDHX, ZNF821, TCEA1, RABIF, DENND2A, ELK3, CSAD, CCT2, BLTP2, HSPB1, ATP1A2, ITGB5, DDX18, LSM4, SYNRG, ORC3, UBR7, MRPS2, NMU, HSPB3, CANT1, THTPA,
GDE1, SLC35B1, TMEM100, TNFRSF17, AP5M1, TEP1, CCDC28A, TIMP2, RCN2, ESM1, PCBP4, COX16, APEX1, CYB5A, NUSAP1, ATP7B, TNFRSF21, DLG3, CLEC16A, HSF1, SCRN1, ETV4, TKT, EFNA1, NENF,
ERG28, FBXO28, TTBK2, RFC2, ADAM9, HDAC5, MED1, DLD, PAN2, CSRP1, PLXNB2, PHGDH, WDR46, PHB1, LAIR2, TRMT13, COPA, EIF4EBP1, UMPS, WFS1, ZFPL1, LILRB2, ITGB7, SYP, CCND3,
SHISAL1, APOBEC3D, HIGD2B, RGS7, FAM111A, FOXO3, LILRA4, DCAF4L2, AKAP5, HLA-DQA1, PAF1, SPI1, ECHS1, MLXIPL, LAIR1, ELN, AZGP1, KCTD12, THAP11, RHOC, BBS9, G6PC3, BLM, CYP2J2, ZNF629,
ACYP1, VPS8, CHAC1, TCP11L1, ICMT, RPRM, ADIPOR1, HNRNPDL, PSORS1C2, AOC3, CNDP2, IGF1R, AURKA, RNF208, PLEKHA5, IMPA2, HYOU1, TRAPPC3, ARNT2, NIT2, CASQ1, PNP, TFF3, ATF6, TMEM50A,
ZDHHC11, CDKN2A, SH2B2, FKBP1A, ACIN1, LILRA3, ATP6V0B, FIS1, REEP5, GPR3, LAMC1, FGFR1, PYGB, NFKBIA, RETREG2, OSBPL10, TCOF1, SNED1, H2AC18, PNMT, ASH2L, RRAGB, RAB11FIP2, ANO2, ARIH2,
DSG2, ADGRE2, MIER2, EPRS1, HMG20B, SOCS7, COPZ2, COPS7A, PMM2, MCCC1, S100A4, CLSTN1, CD79B, CCDC86, TMEM11, TNFRSF10A, TIMM8A, TIMM17B, CSNK1E, SHFL, RHEB, TBPL1, ELAC2, MARK3, LRP10,
MEN1, PSMG1, BIRC5, STX2, CACNA2D1, XCL1, HSD17B10, CDH15, TNFRSF10C, SCGN, FBXO40, TGFB2, ANKLE2, IGF2BP2, APOBEC3H, ATP6V1A, ATF7IP, CAMK2N1, CLTC, SLC25A36, VPS35L, CDK19, COG2, MAP3K4, FABP5,
COA3, DRG2, TRAPPC2, AP3B2, AURKB, HPGDS, ME1, IER3, TYROBP, CLIC5, EIF2AK3, SLC12A6, PPP4R3A, NRDC, TRAM2, CNNM1, PDIA2, PLIN2, PLN, NCBP2L, PAPSS2, PRKG1, ZCCHC14, TLE1, NPM1,
MICALL1, RGCC, JCAD, CSRNP3, TIMM9, SLC7A1, DEPDC5, TSPAN6, SACS, MOCS3, NFS1, COQ8A, SLC6A8, H2AJ, KHNYN, VSIG10, DERA, CPNE3, RWDD2B, PCSK5, RPS20, CADM4, AARS1, RALB, AUH,
ADGRG1, IL3RA, UCP3, EFNB2, PSEN1, ZFP36, CAV1, PIAS4, CRYZ, SPIDR, RNPEPL1, SMARCA5, TMEM109, EMC8, NT5DC2, MYT1L, RUNX1T1, TADA3, GREM2, NUP133, ST14, BCS1L, GNB5, CCN2, COPB2,
DAG1, ITGB1BP1, ANXA7, TMED10, DYRK1A, WHR1, MATN1, CBR4, XRCC6, HIRIP3, XCL2, RBM14-RBM4, SPTSSA, IL17B, POLE2, PIEZO2, ATP6V1D, PIP4K2B, HIF1A, PLEKHG3, BLZF1, SLC4A3, PREB, ATG2B, PSRC1,
RBBP4, SLC16A10, TIMM13, ANXA6, USP1, PXN, EEF1A2, ADCY2, ARFIP2, DUSP22, WDTC1, IFNGR1, COX8A, RPA1, EIF3G, WAS, COX7A2, CNKSR1, VDAC1, NPTX2, SLC38A2, MAEA, DNMT1, TMEM158, CYP4F11,
MPDU1, KIF15, ITPR2, NAPG, SLC12A8, TMEM144, CHIC2, ZNF136, ALOX12, CEBPB, CHKB, TMEM14C, SLC35E3, ABCD1, SH3BGRL3, PPIB, KIF2C, EIF4H, RAMP2, PCSK1, YTHDC1, NOL9, CAPRIN1, LILRB1, FHL2,
SPON2, TK2, CMKLR1, MADCAM1, GDF15, P4HA2, NEK3, DNAJB1, TNFRSF1A, AKR7A2, TNFRSF10B, KHDC4, SOD1, NECAB3, PPP2R5E, TAF5, PAOX, SLC3A2, PANK4, PSME1, PSMA3, TIMM22, CRKL, KATNIP, DPH2,
NRAS, ATP9A, CCNB2, LDB1, SLC25A4, GFPT1, STX4, ARL6IP1, CYCS, LPGAT1, MAN2C1, ECI2, KTN1, CDK4, TAF1B, ZNF423, CCPG1, ZNF446, TFDP1, CLIC4, CTNS, UBE2W, CNNM4, GNA11, PHKG2,
PRUNE2, ITGAV, SIT1, MLEC, KCTD7, LAP3, POLD4, MYCBP, SLAMF8, DDX10, RLN2, ZDHHC11B, G3BP1, NCLN, CYP4F2, ADH1A, AAR2, ZSWIM8, RNF31, PUF60, CREB3L2, RPIA, RASAL2, OLR1, PRKAG2,
TOMM34, STXBP2, RTL8B, PTPRC, NDOR1, IMPDH2, RAD17, PLA2G7, CKS2, NFE2L2, TAL1, FGF12, PRKCG, SRGAP3, NMT1, NT5E, BLVRA, CA11, PRR7, ARMC9, ACP6, PCCB, GRAMD4, EIF3F, HAT1,
MLPH, SEMA4C, VDAC2, PLA2G4A, USP22, BLCAP, BMP2, NFASC, MMP28, MELK, PSMD14, U2SURP, ARB2A, NRDE2, KDM5C, N4BP1, GRIA4, SPDEF, NOLC1, LSM6, NTRK3, PDPR, RNF123, CRTC1, CC2D1A,
CRYZL1, ASCC3, TOR4A, NUDT4, RRP1B, CASP3, SS18L1, PLK1, ATP5MC1, TIMP1, MCM6, GNRH1, RBM15B, TNFRSF10D, GPC5, RDH5, GTF2A2, ACAT2, ERO1A, TSPYL6, DHCR7, GPR161, BRD3OS, BLNK, NFIL3,
RECQL, NF2, TP53I11, RNASE1, H2AC4, DLG1, GMNN, BUD23, BCL2L10, DENND1B, PLOD3, CDC25A, APOBEC3B, DYNLT3, TLR1, TP53, SDC1, DRAP1, SERGEF, SLC6A9, MAPKAPK2, GABRE, KDELR2, RPN1, PTPRR,
FADD, MN1, ADH1B, ROM1, TRA2A, ID3, GRN, PDLIM7, NNAT, PCLAF, KRT18, ARMCX4, KIF4B, CDC45, TBCC, COX7A2P2, RNF2, DSG3, IFITM2, COX17, ADH1C, MCOLN3, ZNF670, ATF1, ACKR3,
MAP2K7, EDN1, PSMD4, FZD10, PERP, DNASE1L3, GNAS, NIPSNAP3B, SFPQ, WASHC4, OR12D1, CACFD1, DNAJA3, CDIP1, RGS16, ATP13A2, NSUN3, CAST, CALHM2, CAMSAP2, CRABP1, PEG10, EFCAB14, NIT1, GAP43,
LMNB2, C1RL, LILRA1, MRPL17, SUV39H1, MAD2L1, FBXO42, PRKAR1B, TLCD3A, PLA2G6, STAMBP, GRB7, ORM2, TBP, HAUS4, MPC1, UBE2L6, KCNAB2, KLHDC2, RFNG, GPATCH2L, RHOH, USE1, OVOL1, EPN3,
CEBPD, ZNF32, PLPP2, CD300C, DIPK2B, ALAS1, RAE1, WNK1, CYB5R4, ICAM4, SDHAF1, NRIP1, TMEM106C, PDP1, TMEM177, HLA-DQA2, IDS, DECR1, UBL5, CSTF2, RTL8A, APPBP2, CCS, POLR2K, TLR3,
IL15RA, INSIG1, COLEC11, FFAR3, NME3, RNMT, PSMD9, TNXB, RPLP1, SIRT4, PTK7, MCM10, HSP90AB1, LMOD1, SUPV3L1, GJA1, LMBRD1, ATP1B1, RPLP2, DNAJC24, MAT2A, TENT4A, TAS2R16, PLAG1, GAMT,
ORC5, BACH1, KEAP1, TRIM2, PTPN12, CALU, CMPK1, SNX3, F10, ABCC1, TMEM14B, AKR7L, ACD, MAN2B1, DPYSL4, NSA2, RABGAP1L, SND1, PYGL, GNG10, CHI3L1, PIGN, POLR2I, IARS2, FAM20B,
MYL9, ADAM15, ZXDC, SURF2, KCNK12, LILRB5, SELE, HPRT1, HMGA2, UBFD1, ACTR1B, XBP1, ADH5, STAU2, C3, ATP5F1D, SLC11A2, PGAM4, ARNT, BNIP3L, PAK4, EBP, ATPAF2, ADO, MROH7,
DFFA, ZFP36L1, HNRNPAB, CTNND1, SCP2, NME6, SPR, GABRB1, MTERF3, ADGRA2, PLOD1, LGMN, MBOAT7, STXBP1, TRIM28, ZNF12, PGRMC1, SALL2, OFD1, TOP3B, ACOT9, EDIL3, FOXO4, ETFB, B3GAT3,
OXA1L, DCK, KRT23, PSMA7, CDC6, MYL12A, DHDDS, HSPE1, ADGRL2, TSPAN5, SCARB1, RNPS1, ADAMTS9, TPTEP2-CSNK1E, LY86, TRIM9, EMP2, NFU1, INTS3, CD22, TLE4, S100A6, NUDCD3, VPS45, PMPCA,
PSMD10, ELOVL6, MAPRE3, AP2S1, GINS3, TMEM97, ARAP1, RPL3, KIF20A, EIF2D, MBTD1, ZKSCAN1, MAPK8IP2, MRPS34, PPP1R8, CALCOCO1, MNDA, PRKAB2, ZNHIT6, CPE, APOBEC3F, RFTN1, CSNK2B, RUVBL1, NFYB,
ALOX15B, RASA1, FAM222B, PGLS, EXOSC4, CAMTA2, MT3, NR2F6, OR12D2, ATOSB, USP7, TTI2, TPX2, JAG1, PRSS23, TMEM39A, MIF, C2CD5, BCL2L11, ASS1, TUBB6, MYBL2, ATP6V1G1, CCNF, ATRNL1,
ARSB, PRPF4, B4GALT7, CP, PARM1, NUP85, PHC2, DIP2C, CCDC85B, CSNK1A1, ARL4D, CIRBP, ZDHHC6, IGF2R, RHOA, TRIM25, PXMP2, NUP62, HSPA1L, LRRC41, FBXL12, COL7A1, PNO1, TOR1A, TMCO1,
ZMYM4, ECH1, MRPL20, EDEM1, DLX5, CD320, SFRP5, PRKACA, TYMS, HSPA4, FSTL3, RPL36AL, CREB3, ANO10, GSTZ1, PSKH1, BUB1, TACO1, STUB1, ENOPH1, NCAPH, ORC1, TCERG1, PEX3, CUL9,
MRPS33, ZNF24, LRRC1, GID8, ADTRP, MAP4K4, PDS5A, TXNRD1, KLF7, ADI1, ADD3, ATP2B2, CSK, TRAF1, NUAK1, NUDT13, NCBP2, HDC, H2AC25, WASHC5, NIPSNAP1, CYB5R2, KIF1A, SMAGP, DIPK1A,
LRBA, TSPYL1, KPNA2, ANO3, CLIP1, TREX2, FOXJ2, PLEKHF1, SCARF1, TEX10, CEP76, ABCB6, KDELR3, FAM193A, GABPA, GDF10, TESK1, LSM5, PMS1, BAG3, USB1, COASY, PCYT1A, PRKAG1, DAGLA,
MTFR1, BAD, MORC2, INHBA, CTSL, DDX39A, GALNT6, TPI1, SHCBP1, SAMHD1, PLXNB3, ITGAE, TATDN2, ATP5F1E, FLT1, CD81, GTF2H5, MED9, RXYLT1, FKBP1C, APBB1IP, CHCHD2P9, PIM1, GADD45A, RTL8C,
DPT, PRRC1, SACM1L, VWA5A, ARHGEF17, KIFBP, DLGAP1, PYCR1, RPH3A, SMIM7, MRPL12, BAALC, RTN2, PPIE, CYP4F12, COPS2, SHOC2, POLRMT, IFITM3, FDFT1, PATJ, ACADVL, PRSS16, MFAP1, IARS1,
OGG1, ZNF408, TFPI2, ALDH7A1, TBX21, HADH, RRAGA, DNAH17, TUBB, PFKL, TRIP13, CHCHD2, PPP4C, FAT1, TEX264, TLR4, RBCK1, TCIRG1, CDH11, GPC1, SMARCC1, CHERP, ASF1B, ANXA9, SPINT1,
LIPA, LGALS4, WIPF2, GPATCH8, PLCG2, RAPGEF5, TAOK3, HSPA8, TMEM134, DNAJC28, DCAF4, FGF1, CRTAP, ROBO4, RPS27, TP73, SNX13, ARPP19, RPS4X, PRPF40A, HDAC6, CDK18, CCNA2, BCL2L13, ANAPC1,
GLT8D2, GABPB1, GTF2E2, GPT, NPDC1, LYPLA1, GLG1, AP5Z1, MYBBP1A, TRIM15, CDC42EP3, MAP2K3, RAB5A, PWP1, ADRB1, TEAD3, IGF2BP3, UNC5C, BCL7B, RPS19, PCM1, PHYH, ATP2C1, SLC25A3, PPP2R3C,
MED28, BRCA1, RBPJ, DPYSL2, KCNK7, MLF1, CALY, MRPL19, LIG1, KLHL24, GPR143, PSD, ZNF451, FBXO21, UFSP2, PIGP, GNL3, CELSR1, SULF1, EFHD1, DTX4, EIF5, CMC2, JMJD6, ZNF574,
GOLT1B, STMN1, AKAP6, SCAMP5, LDLRAP1, EFR3B, ZNF76, SNX11, URGCP, SNRNP25, ITPKC, EFEMP2, WARS1, YWHAH, STK24, HSP90AB3P, CRELD2, PPP2R5A, MNAT1, HACD3, PLPP3, LGALS1, ILRUN, VPS37C, TPPP,
ILK, HMMR, LRRN2, PPIC, MTMR3, EBNA1BP2, RUSF1, SV2A, GGNBP2, PDGFRA, NET1, NDRG3, PEX6, LRPAP1, RUNX1, MKI67, BLMH, PGAM1, HDGF, HBP1, CRELD1, CCND1, ZC2HC1A, FABP6, CDK2,
ZFR, PLEKHO2, TERF2IP, FAH, ME2, MAN2B2, FAP, GPR42, GRIK4, CAB39L, QTRT1, SF3A3, DNMT3A, TMEM14EP, RAB32, TMEM39B, P2RX7, MALT1, RCC1L, POP4, FAM8A1, ASPM, TBC1D22A, AKT1, MEF2A,
FGD2, S100A14, GTPBP2, ALDOA, BID, VPS28, GATD3, PTPRK, TRAIP, CD1D, RNH1, CD226, PRDX4, FGGY, KDM3A, YME1L1, CDC25B, RPL36A, AKR7A3, AHI1, USP36, TNIP1, PYHIN1, FAM107A, DECR2,
TOP2A, TCF7L1, CDK7, TOMM70, H2AC19, ITM2C, IRX4, SNX6, GGCX, EED, NUP88, VAPB, GAL3ST1, SKP1, BCL2L2, WIZ, COL5A3, SQSTM1, RUNX2, ZER1, ARHGAP1, CSNK1G1, IL18R1, RBM14, ACTB,
PLA2G15, ESD, APP, WSCD1, PDGFC, PBX2, RAD54L2, MRPS35, KLF3, COG7, FBXO7, LILRA6, VAMP7, LASP1, ECHDC3, TPM1, CD44, ALDH1L1, SRP14, H2BC11, TUBB3, GRIK1, CAV2, SMAD6, ATP5F1EP2,
KCTD5, CPT2, CTSV, PPP1R37, PGM1, HK1, ZBTB17, STK25, KHDRBS1, H2AC8, GPN3, ZNF124, BECN1, YKT6, ADAM10, H1-3, TPP1, UBE2Q1, IPO5, CLNS1A, SH2D1A, PFN1, LBR, CDKN1B, TXNDC15,
PAFAH1B1, NUCB2, ATMIN, LMNB1, LRRC23, HECTD4, GTPBP8, LILRA2, RENBP, GLOD4, TPT1, CDK20, PTK2, MTHFD2, PCMT1, NEK4, HDGFL3, MKNK1, KRCC1, HECA, CDC42EP1, TIMELESS, ENTPD1, PRLR, VNN1,
COL13A1, CKS1B, MRM1, SPTLC2, TWF1, SLC1A2, MRPS16, CASK, PROX1, POLE3, SNAI2, RHOT1, TRAPPC10, TXLNA, ACLY, IL17RC, DTX3, SS18L2, CMTM6, SKIC2, SEC23IP, BZW2, EZH2, CDC23, ENO1,
CWC25, SNF8, NRXN2, PTPRH, ANKH

Gene set: PMC9886283-Table1.XLSX-target Module Dn symbol-Unnamed 6
Study: PMC9886283
